Bubalus bubalis: curated Gene Ontology annotations
Source: UniProt-GOA
Evidence codes: EXP inferred from experiment; IDA direct assay; ISS sequence or structural similarity

DNA binding (molecular function, GO:0003677)
- PPARGC1A (Peroxisome proliferator-activated receptor gamma coactivator 1-alpha): enables, ISS

DNA-binding transcription factor binding (molecular function, GO:0140297)
- EIF4E (Eukaryotic translation initiation factor 4E): enables, ISS

calcium ion binding (molecular function, GO:0005509)
- LPO (Lactoperoxidase): enables, IDA PMID:19339248

chemoattractant activity (molecular function, GO:0042056)
- B3F2F7 (C-C motif chemokine): enables, ISS

chemokine activity (molecular function, GO:0008009)
- B3F2F7: enables, ISS

chitin binding (molecular function, GO:0008061)
- CHI3L1 (Chitinase-3-like protein 1): enables, ISS

chromatin DNA binding (molecular function, GO:0031490)
- PPARGC1A: enables, ISS

copper ion binding (molecular function, GO:0005507)
- PRNP (Major prion protein): enables, ISS

enzyme binding (molecular function, GO:0019899)
- EIF4E: enables, ISS

eukaryotic initiation factor 4E binding (molecular function, GO:0008190)
- EIF4EBP1 (Eukaryotic translation initiation factor 4E-binding protein 1): enables, ISS

eukaryotic initiation factor 4G binding (molecular function, GO:0031370)
- EIF4E: enables, ISS

follicle-stimulating hormone activity (molecular function, GO:0016913)
- CGA (Glycoprotein hormones alpha chain): enables, ISS
- FSHB (Follitropin subunit beta): enables, ISS

identical protein binding (molecular function, GO:0042802)
- MSTN (Growth/differentiation factor 8): enables, ISS

insulin-like growth factor receptor binding (molecular function, GO:0005159)
- bpi (Insulin): enables, ISS

interleukin-8 receptor binding (molecular function, GO:0005153)
- Q58GK7 (C-X-C motif chemokine): enables, ISS

iron ion transmembrane transporter activity (molecular function, GO:0005381)
- SLC11A1 (Natural resistance-associated macrophage protein 1): enables, ISS

kinase activity (molecular function, GO:0016301)
- B3F2F7: enables, ISS

lactoperoxidase activity (molecular function, GO:0140825)
- LPO: enables, EXP PMID:12071645

lipoprotein lipase activity (molecular function, GO:0004465)
- H9BTR2 (Lipoprotein lipase): enables, ISS

magnesium ion transmembrane transporter activity (molecular function, GO:0015095)
- SLC11A1: enables, ISS

manganese ion transmembrane transporter activity (molecular function, GO:0005384)
- SLC11A1: enables, ISS

metal cation:proton antiporter activity (molecular function, GO:0051139)
- SLC11A1: enables, ISS

nitrite reductase activity (molecular function, GO:0098809)
- MB (Myoglobin): enables, ISS

oxygen binding (molecular function, GO:0019825)
- MB: enables, IDA PMID:16959515

oxygen carrier activity (molecular function, GO:0005344)
- MB: enables, IDA PMID:16959515

peroxidase activity (molecular function, GO:0004601)
- MB: enables, ISS
- LPO: enables, IDA PMID:12071645; enables, ISS (has input hydrogen peroxide; has input thiocyanate; has output water; has output hypothiocyanous acid)

phospholipase activator activity (molecular function, GO:0016004)
- B3F2F7: enables, ISS

prolactin receptor binding (molecular function, GO:0005148)
- B0FNE3 (Prolactin): enables, ISS
- A0MYF0 (Prolactin): enables, ISS
- PRL (Prolactin): enables, ISS

protein binding (molecular function, GO:0005515)
- K0GEZ4 (Transforming growth factor beta-1 proprotein): enables, ISS

protein kinase activity (molecular function, GO:0004672)
- B3F2F7: enables, ISS

sulfate transmembrane transporter activity (molecular function, GO:0015116)
- SLC26A2 (Sulfate transporter): enables, ISS

thiocyanate peroxidase activity (molecular function, GO:0036393)
- LPO: enables, IDA PMID:19339248

transcription coactivator activity (molecular function, GO:0003713)
- PPARGC1A: enables, ISS

transforming growth factor beta binding (molecular function, GO:0050431)
- ALK5 (TGF-beta receptor type-1): enables, ISS

transforming growth factor beta receptor activity, type I (molecular function, GO:0005025)
- ALK5: enables, ISS

type I transforming growth factor beta receptor binding (molecular function, GO:0034713)
- K0GEZ4: enables, ISS

type II transforming growth factor beta receptor binding (molecular function, GO:0005114)
- K0GEZ4: enables, ISS

type III transforming growth factor beta receptor binding (molecular function, GO:0034714)
- K0GEZ4: enables, ISS

zinc:proton antiporter activity (molecular function, GO:0140826)
- SLC11A1: enables, ISS

ATP biosynthetic process (biological process, GO:0006754)
- K0GEZ4: involved in, ISS

G protein-coupled receptor signaling pathway (biological process, GO:0007186)
- CGA: involved in, ISS
- FSHB: involved in, ISS

T cell chemotaxis (biological process, GO:0010818)
- B3F2F7: involved in, ISS

T cell differentiation (biological process, GO:0030217)
- LEP (Leptin): involved in, ISS

T-helper 17 cell lineage commitment (biological process, GO:0072540)
- IL6 (Interleukin-6): involved in, ISS

activation of protein kinase C activity (biological process, GO:1990051)
- LEP: involved in, ISS

activin receptor signaling pathway (biological process, GO:0032924)
- ALK5: involved in, ISS

antibacterial humoral response (biological process, GO:0019731)
- LPO: involved in, IDA PMID:12071645
- LTF (Lactotransferrin): involved in, ISS

antifungal humoral response (biological process, GO:0019732)
- LTF: involved in, ISS in interaction with taxon 5476

astrocyte cell migration (biological process, GO:0043615)
- B3F2F7: involved in, ISS

bone growth (biological process, GO:0098868)
- LEP: involved in, ISS

bone morphogenesis (biological process, GO:0060349)
- LTF: involved in, ISS

calcium ion transport (biological process, GO:0006816)
- B3F2F7: involved in, ISS

calcium-mediated signaling (biological process, GO:0019722)
- B3F2F7: involved in, ISS

cardiac epithelial to mesenchymal transition (biological process, GO:0060317)
- ALK5: involved in, ISS

cell activation (biological process, GO:0001775)
- B3F2F7: involved in, ISS

cell population proliferation (biological process, GO:0008283)
- IGF1 (Insulin-like growth factor 1): involved in, ISS

cell-cell junction organization (biological process, GO:0045216)
- K0GEZ4: involved in, ISS

cell-cell signaling (biological process, GO:0007267)
- B3F2F7: involved in, ISS

cellular response to diacyl bacterial lipopeptide (biological process, GO:0071726)
- TLR2 (Toll-like receptor 2): involved in, ISS

cellular response to leptin stimulus (biological process, GO:0044320)
- LEP: involved in, ISS

cellular response to oxidative stress (biological process, GO:0034599)
- PPARGC1A: involved in, ISS

cellular response to transforming growth factor beta stimulus (biological process, GO:0071560)
- K0GEZ4: involved in, ISS

cellular response to triacyl bacterial lipopeptide (biological process, GO:0071727)
- TLR2: involved in, ISS

cellular response to tumor necrosis factor (biological process, GO:0071356)
- CHI3L1: involved in, ISS

chemotaxis (biological process, GO:0006935)
- B3F2F7: involved in, ISS

chondrocyte differentiation (biological process, GO:0002062)
- SLC26A2: involved in, ISS
- K0GEZ4: involved in, ISS

chondrocyte proliferation (biological process, GO:0035988)
- SLC26A2: involved in, ISS

cytoskeleton organization (biological process, GO:0007010)
- B3F2F7: involved in, ISS

endothelial cell activation (biological process, GO:0042118)
- ALK5: involved in, ISS

energy homeostasis (biological process, GO:0097009)
- PPARGC1A: involved in, ISS

eosinophil chemotaxis (biological process, GO:0048245)
- B3F2F7: involved in, ISS

eosinophil degranulation (biological process, GO:0043308)
- B3F2F7: involved in, ISS

exocytosis (biological process, GO:0006887)
- B3F2F7: involved in, ISS

extracellular matrix assembly (biological process, GO:0085029)
- K0GEZ4: involved in, ISS

extrinsic apoptotic signaling pathway (biological process, GO:0097191)
- K0GEZ4: involved in, ISS

glucose homeostasis (biological process, GO:0042593)
- IL6: involved in, ISS

granulocyte chemotaxis (biological process, GO:0071621)
- B3F2F7: involved in, ISS

heart development (biological process, GO:0007507)
- ALK5: involved in, ISS

hematopoietic progenitor cell differentiation (biological process, GO:0002244)
- K0GEZ4: involved in, ISS

hepatocyte proliferation (biological process, GO:0072574)
- IL6: involved in, ISS

host-mediated suppression of viral transcription (biological process, GO:0043922)
- B3F2F7: involved in, ISS in interaction with taxon 11676

hyaluronan catabolic process (biological process, GO:0030214)
- K0GEZ4: involved in, ISS

hydrogen peroxide catabolic process (biological process, GO:0042744)
- LPO: involved in, IDA PMID:19339248

induction of positive chemotaxis (biological process, GO:0050930)
- Q58GK7: involved in, ISS

inflammatory response (biological process, GO:0006954)
- CHI3L1: involved in, ISS
- B3F2F7: involved in, ISS

innate immune response in mucosa (biological process, GO:0002227)
- LTF: involved in, ISS

insulin secretion (biological process, GO:0030073)
- GH1 (Somatotropin): involved in, ISS
- Q2PQK6 (Somatotropin): involved in, ISS

interleukin-15-mediated signaling pathway (biological process, GO:0035723)
- IL15 (Interleukin-15): involved in, ISS

interleukin-6-mediated signaling pathway (biological process, GO:0070102)
- IL6: involved in, ISS

intestinal absorption (biological process, GO:0050892)
- LEP: involved in, ISS

intracellular calcium ion homeostasis (biological process, GO:0006874)
- B3F2F7: involved in, ISS

intracellular signal transduction (biological process, GO:0035556)
- ALK5: involved in, ISS

iron ion transport (biological process, GO:0006826)
- SLC11A1: involved in, ISS

leptin-mediated signaling pathway (biological process, GO:0033210)
- LEP: involved in, ISS

liver regeneration (biological process, GO:0097421)
- IL6: involved in, ISS

lung development (biological process, GO:0030324)
- CHI3L1: involved in, ISS

lymphocyte chemotaxis (biological process, GO:0048247)
- B3F2F7: involved in, ISS

macrophage chemotaxis (biological process, GO:0048246)
- B3F2F7: involved in, ISS

manganese ion transport (biological process, GO:0006828)
- SLC11A1: involved in, ISS

mesenchymal cell differentiation (biological process, GO:0048762)
- ALK5: involved in, ISS

monocyte chemotaxis (biological process, GO:0002548)
- B3F2F7: involved in, ISS

myoblast migration involved in skeletal muscle regeneration (biological process, GO:0014839)
- MSTN: involved in, ISS

necroptotic signaling pathway (biological process, GO:0097527)
- TNF (Tumor necrosis factor): involved in, ISS

negative regulation of D-glucose import across plasma membrane (biological process, GO:0046325)
- LEP: involved in, ISS

negative regulation of DNA-templated transcription (biological process, GO:0045892)
- K0GEZ4: involved in, ISS

negative regulation of P-type sodium:potassium-exchanging transporter activity (biological process, GO:1903407)
- IGF1: involved in, ISS

negative regulation of apoptotic process (biological process, GO:0043066)
- B0FNE3: involved in, ISS
- A0MYF0: involved in, ISS
- PRL: involved in, ISS
- LTF: involved in, ISS (occurs in osteoblast)

negative regulation of appetite by leptin-mediated signaling pathway (biological process, GO:0038108)
- LEP: involved in, ISS

negative regulation of autophagy (biological process, GO:0010507)
- LEP: involved in, ISS

negative regulation of blood vessel endothelial cell migration (biological process, GO:0043537)
- K0GEZ4: involved in, ISS

negative regulation of cell cycle (biological process, GO:0045786)
- K0GEZ4: involved in, ISS

negative regulation of cell growth (biological process, GO:0030308)
- K0GEZ4: involved in, ISS

negative regulation of cell population proliferation (biological process, GO:0008285)
- K0GEZ4: involved in, ISS

negative regulation of cell-cell adhesion mediated by cadherin (biological process, GO:2000048)
- K0GEZ4: involved in, ISS

negative regulation of epithelial cell proliferation (biological process, GO:0050680)
- K0GEZ4: involved in, ISS

negative regulation of fat cell differentiation (biological process, GO:0045599)
- K0GEZ4: involved in, ISS

negative regulation of gene expression (biological process, GO:0010629)
- B3F2F7: involved in, ISS
- K0GEZ4: involved in, ISS

negative regulation of hyaluronan biosynthetic process (biological process, GO:1900126)
- K0GEZ4: involved in, ISS

negative regulation of lipopolysaccharide-mediated signaling pathway (biological process, GO:0031665)
- LTF: involved in, ISS

negative regulation of macrophage cytokine production (biological process, GO:0010936)
- K0GEZ4: involved in, ISS

negative regulation of myoblast differentiation (biological process, GO:0045662)
- K0GEZ4: involved in, ISS

negative regulation of neuron apoptotic process (biological process, GO:0043524)
- PPARGC1A: involved in, ISS

negative regulation of osteoclast development (biological process, GO:2001205)
- LTF: involved in, ISS

negative regulation of osteoclast differentiation (biological process, GO:0045671)
- B3F2F7: involved in, ISS

negative regulation of single-species biofilm formation in or on host organism (biological process, GO:1900229)
- LTF: involved in, ISS

negative regulation of skeletal muscle tissue development (biological process, GO:0048642)
- K0GEZ4: involved in, ISS

negative regulation of tumor necrosis factor (ligand) superfamily member 11 production (biological process, GO:2000308)
- LTF: involved in, ISS

neutrophil activation (biological process, GO:0042119)
- IL15: involved in, ISS

neutrophil chemotaxis (biological process, GO:0030593)
- Q58GK7: involved in, ISS
- B3F2F7: involved in, ISS

neutrophil mediated immunity (biological process, GO:0002446)
- SLC11A1: involved in, ISS

osteoblast differentiation (biological process, GO:0001649)
- B3F2F7: involved in, ISS

oxygen transport (biological process, GO:0015671)
- MB: involved in, IDA PMID:16959515

peptide hormone secretion (biological process, GO:0030072)
- B0FNE3: involved in, ISS (occurs in mammary gland fat; happens during lactation)
- A0MYF0: involved in, ISS (occurs in mammary gland fat; happens during lactation)
- PRL: involved in, ISS (occurs in mammary gland fat; happens during lactation)

phagocytosis (biological process, GO:0006909)
- LEP: involved in, ISS

phosphate-containing compound metabolic process (biological process, GO:0006796)
- K0GEZ4: involved in, ISS

positive regulation of DNA-templated transcription (biological process, GO:0045893)
- ALK5: involved in, ISS
- PPARGC1A: involved in, ISS

positive regulation of ERK1 and ERK2 cascade (biological process, GO:0070374)
- CHI3L1: involved in, ISS
- B3F2F7: involved in, ISS

positive regulation of MAPK cascade (biological process, GO:0043410)
- LEP: involved in, ISS

positive regulation of P-type sodium:potassium-exchanging transporter activity (biological process, GO:1903408)
- IGF1: involved in, ISS

positive regulation of SMAD protein signal transduction (biological process, GO:0060391)
- K0GEZ4: involved in, ISS

positive regulation of T cell proliferation (biological process, GO:0042102)
- LEP: involved in, ISS

positive regulation of TOR signaling (biological process, GO:0032008)
- LEP: involved in, ISS

positive regulation of angiogenesis (biological process, GO:0045766)
- CHI3L1: involved in, ISS

positive regulation of apoptotic process (biological process, GO:0043065)
- TNF: involved in, ISS

positive regulation of blood vessel endothelial cell migration (biological process, GO:0043536)
- K0GEZ4: involved in, ISS

positive regulation of bone mineralization involved in bone maturation (biological process, GO:1900159)
- LTF: involved in, ISS

positive regulation of calcium ion transport (biological process, GO:0051928)
- B3F2F7: involved in, ISS

positive regulation of calcium-mediated signaling (biological process, GO:0050850)
- B3F2F7: involved in, ISS

positive regulation of cell migration (biological process, GO:0030335)
- B3F2F7: involved in, ISS
- K0GEZ4: involved in, ISS

positive regulation of cell population proliferation (biological process, GO:0008284)
- K0GEZ4: involved in, ISS

positive regulation of chemotaxis (biological process, GO:0050921)
- K0GEZ4: involved in, ISS

positive regulation of chondrocyte proliferation (biological process, GO:1902732)
- LTF: involved in, ISS

positive regulation of collagen biosynthetic process (biological process, GO:0032967)
- K0GEZ4: involved in, ISS

positive regulation of endothelial cell proliferation (biological process, GO:0001938)
- ALK5: involved in, ISS

positive regulation of epidermal growth factor receptor signaling pathway (biological process, GO:0045742)
- K0GEZ4: acts upstream of, ISS

positive regulation of epithelial to mesenchymal transition (biological process, GO:0010718)
- K0GEZ4: involved in, ISS

positive regulation of fatty acid biosynthetic process (biological process, GO:0045723)
- B0FNE3: involved in, ISS (occurs in mammary gland; happens during lactation)
- A0MYF0: involved in, ISS (occurs in mammary gland; happens during lactation)
- PRL: involved in, ISS (occurs in mammary gland; happens during lactation)

positive regulation of fibroblast migration (biological process, GO:0010763)
- K0GEZ4: involved in, ISS

positive regulation of gene expression (biological process, GO:0010628)
- ALK5: involved in, ISS
- B0FNE3: involved in, ISS (occurs in mammary gland; happens during lactation)
- A0MYF0: involved in, ISS (occurs in mammary gland; happens during lactation)
- B3F2F7: involved in, ISS
- PRL: involved in, ISS (occurs in mammary gland; happens during lactation)

positive regulation of inflammatory response (biological process, GO:0050729)
- B3F2F7: involved in, ISS

positive regulation of interleukin-1 beta production (biological process, GO:0032731)
- B3F2F7: involved in, ISS

positive regulation of interleukin-12 production (biological process, GO:0032735)
- LEP: involved in, ISS

positive regulation of interleukin-17 production (biological process, GO:0032740)
- K0GEZ4: involved in, ISS

positive regulation of interleukin-6 production (biological process, GO:0032755)
- LEP: involved in, ISS

positive regulation of interleukin-8 production (biological process, GO:0032757)
- LEP: involved in, ISS
- CHI3L1: involved in, ISS

positive regulation of isotype switching to IgA isotypes (biological process, GO:0048298)
- K0GEZ4: involved in, ISS

positive regulation of lamellipodium assembly (biological process, GO:0010592)
- MSTN: involved in, ISS

positive regulation of macroautophagy (biological process, GO:0016239)
- IL4 (Interleukin-4): involved in, ISS

positive regulation of macrophage chemotaxis (biological process, GO:0010759)
- MSTN: involved in, ISS

positive regulation of natural killer cell chemotaxis (biological process, GO:2000503)
- B3F2F7: involved in, ISS

positive regulation of neuron apoptotic process (biological process, GO:0043525)
- B3F2F7: involved in, ISS

positive regulation of osteoblast differentiation (biological process, GO:0045669)
- LTF: involved in, ISS

positive regulation of osteoblast proliferation (biological process, GO:0033690)
- LTF: involved in, ISS

positive regulation of p38MAPK cascade (biological process, GO:1900745)
- LEP: involved in, ISS

positive regulation of peptidyl-tyrosine phosphorylation (biological process, GO:0050731)
- IL15: involved in, ISS

positive regulation of phagocytosis (biological process, GO:0050766)
- IL15: involved in, ISS

positive regulation of phosphatidylinositol 3-kinase/protein kinase B signal transduction (biological process, GO:0051897)
- LEP: involved in, ISS
- CHI3L1: involved in, ISS

positive regulation of protein import into nucleus (biological process, GO:0042307)
- K0GEZ4: involved in, ISS

positive regulation of protein metabolic process (biological process, GO:0051247)
- K0GEZ4: involved in, ISS

positive regulation of protein-containing complex assembly (biological process, GO:0031334)
- K0GEZ4: involved in, ISS

positive regulation of receptor signaling pathway via JAK-STAT (biological process, GO:0046427)
- LEP: involved in, ISS

positive regulation of receptor signaling pathway via STAT (biological process, GO:1904894)
- IL6: involved in, ISS

positive regulation of steroid biosynthetic process (biological process, GO:0010893)
- CGA: involved in, ISS

positive regulation of superoxide anion generation (biological process, GO:0032930)
- K0GEZ4: involved in, ISS

positive regulation of transcription by RNA polymerase II (biological process, GO:0045944)
- K0GEZ4: involved in, ISS
- PPARGC1A: involved in, ISS

positive regulation of tumor necrosis factor production (biological process, GO:0032760)
- LEP: involved in, ISS
- B3F2F7: involved in, ISS

prostaglandin secretion (biological process, GO:0032310)
- LEP: involved in, ISS

receptor catabolic process (biological process, GO:0032801)
- K0GEZ4: involved in, ISS

regulation of angiogenesis (biological process, GO:0045765)
- LEP: involved in, ISS

regulation of behavior (biological process, GO:0050795)
- B3F2F7: involved in, ISS

regulation of bone remodeling (biological process, GO:0046850)
- LEP: involved in, ISS

regulation of brown fat cell differentiation (biological process, GO:0090335)
- LEP: involved in, ISS

regulation of cell adhesion (biological process, GO:0030155)
- Q58GK7: involved in, ISS

regulation of cell cycle (biological process, GO:0051726)
- LEP: involved in, ISS

regulation of cell shape (biological process, GO:0008360)
- B3F2F7: involved in, ISS

regulation of cytokine production (biological process, GO:0001817)
- LTF: involved in, ISS

regulation of cytokine production involved in inflammatory response (biological process, GO:1900015)
- LEP: involved in, ISS

regulation of endothelial cell proliferation (biological process, GO:0001936)
- LEP: involved in, ISS

regulation of epithelial to mesenchymal transition (biological process, GO:0010717)
- ALK5: involved in, ISS

regulation of gene expression (biological process, GO:0010468)
- ALK5: involved in, ISS

regulation of glucagon secretion (biological process, GO:0070092)
- IL6: involved in, ISS

regulation of insulin secretion (biological process, GO:0050796)
- IL6: involved in, ISS

regulation of natural killer cell activation (biological process, GO:0032814)
- LEP: involved in, ISS

regulation of natural killer cell mediated cytotoxicity (biological process, GO:0042269)
- LEP: involved in, ISS

regulation of natural killer cell proliferation (biological process, GO:0032817)
- LEP: involved in, ISS

regulation of nitric-oxide synthase activity (biological process, GO:0050999)
- LEP: involved in, ISS

regulation of sensory perception of pain (biological process, GO:0051930)
- B3F2F7: involved in, ISS

regulation of signaling receptor activity (biological process, GO:0010469)
- CGA: involved in, ISS

regulation of single stranded viral RNA replication via double stranded DNA intermediate (biological process, GO:0045091)
- Q58GK7: involved in, ISS

regulation of tumor necrosis factor production (biological process, GO:0032680)
- LTF: involved in, ISS

release of sequestered calcium ion into cytosol by sarcoplasmic reticulum (biological process, GO:0014808)
- B3F2F7: involved in, ISS

removal of superoxide radicals (biological process, GO:0019430)
- MB: involved in, ISS

respiratory electron transport chain (biological process, GO:0022904)
- PPARGC1A: involved in, ISS

response to L-arginine (biological process, GO:1903576)
- bpi: involved in, ISS

response to activity (biological process, GO:0014823)
- IL6: involved in, ISS

response to cholesterol (biological process, GO:0070723)
- B3F2F7: involved in, ISS
- K0GEZ4: involved in, ISS

response to estradiol (biological process, GO:0032355)
- K0GEZ4: involved in, ISS

response to glucose (biological process, GO:0009749)
- H9BTR2: involved in, ISS

response to growth hormone (biological process, GO:0060416)
- L7Z988 (RAC-alpha serine/threonine-protein kinase): involved in, ISS
- IGF1: involved in, ISS
- IGFBP5 (Insulin-like growth factor-binding protein 5): involved in, ISS

response to insulin (biological process, GO:0032868)
- Q4JK55 (Insulin-like growth factor binding protein-2): involved in, ISS
- LEP: involved in, ISS
- B2CPV3 (Leptin): involved in, ISS
- IGF1: involved in, ISS

response to insulin-like growth factor stimulus (biological process, GO:1990418)
- L7Z988: involved in, ISS

response to interleukin-1 (biological process, GO:0070555)
- CHI3L1: involved in, ISS

response to interleukin-6 (biological process, GO:0070741)
- CHI3L1: involved in, ISS

response to mechanical stimulus (biological process, GO:0009612)
- CHI3L1: involved in, ISS

response to muscle activity (biological process, GO:0014850)
- PPARGC1A: involved in, ISS

response to progesterone (biological process, GO:0032570)
- K0GEZ4: involved in, ISS

response to toxic substance (biological process, GO:0009636)
- B3F2F7: involved in, ISS

response to tumor necrosis factor (biological process, GO:0034612)
- CHI3L1: involved in, ISS

response to virus (biological process, GO:0009615)
- MX2 (Interferon-induced GTP-binding protein Mx2): involved in, IDA PMID:17119954

response to wounding (biological process, GO:0009611)
- K0GEZ4: involved in, ISS

salivary gland morphogenesis (biological process, GO:0007435)
- K0GEZ4: involved in, ISS

sexual reproduction (biological process, GO:0019953)
- LEP: involved in, ISS

signaling (biological process, GO:0023052)
- B3F2F7: involved in, ISS

sulfate transmembrane transport (biological process, GO:1902358)
- SLC26A2: involved in, ISS

transforming growth factor beta receptor signaling pathway (biological process, GO:0007179)
- ALK5: involved in, ISS
- K0GEZ4: involved in, ISS

vascular endothelial growth factor production (biological process, GO:0010573)
- IL6: involved in, ISS
- TNF: involved in, ISS

Golgi apparatus (cellular component, GO:0005794)
- PRNP: located in, ISS
- TLR2: located in, ISS

apical plasma membrane (cellular component, GO:0016324)
- SLC26A2: located in, ISS

blood microparticle (cellular component, GO:0072562)
- K0GEZ4: located in, ISS

cell surface (cellular component, GO:0009986)
- K0GEZ4: located in, ISS

cytoplasm (cellular component, GO:0005737)
- CHI3L1: located in, ISS
- EIF4E: located in, ISS
- SRY (Sex-determining region Y protein): located in, ISS
- LPO: located in, ISS
- LGALS1 (Galectin-1): located in, ISS
- B3F2F7: located in, ISS
- K0GEZ4: located in, ISS

cytosol (cellular component, GO:0005829)
- GHR (Growth hormone-binding protein domain-containing protein): located in, ISS
- EIF4EBP1: located in, ISS
- B3F2F7: located in, ISS

endoplasmic reticulum (cellular component, GO:0005783)
- CHI3L1: located in, ISS

extracellular region (cellular component, GO:0005576)
- Q4JK55: located in, ISS
- LEP: located in, ISS
- IFNG (Interferon gamma): located in, ISS
- CHI3L1: located in, ISS
- IL6: located in, ISS
- bpi: located in, ISS
- LPO: located in, EXP PMID:12071645; located in, IDA PMID:30296068; located in, IDA PMID:19339248
- GH1: located in, ISS
- LGALS1: located in, ISS
- MSTN: located in, ISS
- B3F2F7: located in, ISS
- IGF1: located in, ISS
- K0GEZ4: located in, ISS
- CGA: located in, ISS
- Q2PQK6: located in, ISS
- FSHB: located in, ISS
- P85150 (Beta-defensin 2): located in, ISS

follicle-stimulating hormone complex (cellular component, GO:0016914)
- CGA: part of, ISS
- FSHB: part of, ISS

late endosome membrane (cellular component, GO:0031902)
- SLC11A1: located in, ISS

lysosomal membrane (cellular component, GO:0005765)
- SLC11A1: located in, ISS

membrane (cellular component, GO:0016020)
- ALK5: located in, ISS
- TLR2: located in, ISS
- GHR: located in, ISS

membrane raft (cellular component, GO:0045121)
- PRNP: colocalizes with, ISS
- TLR2: located in, ISS

mitochondrial inner membrane (cellular component, GO:0005743)
- MT-CYB (Cytochrome b): located in, ISS

nuclear speck (cellular component, GO:0016607)
- SRY: located in, ISS

nucleus (cellular component, GO:0005634)
- SRY: located in, ISS
- K0GEZ4: located in, ISS
- PPARGC1A: located in, ISS

perinuclear region of cytoplasm (cellular component, GO:0048471)
- EIF4E: located in, ISS

plasma membrane (cellular component, GO:0005886)
- SLC26A2: located in, ISS
- PRNP: located in, ISS

sarcoplasm (cellular component, GO:0016528)
- MB: located in, ISS

specific granule (cellular component, GO:0042581)
- LTF: located in, ISS (part of neutrophil)
